Gene set: proteasome storage granule
Species: Homo sapiens
Database: Harmonizome dataset COMPARTMENTS Text-mining Protein Localization Evidence Scores
Description: A multisubunit proteasome complex that localizes in the cytoplasm as dot-like structures when cells are in a quiescent state. (Gene Ontology, GO_0034515)
Set type: cellular component
Association: protein-cellular component associations from automated text-mining of biomedical literature
Measurement: association by text-mining

Genes (43):
INSL4, VCX, VCX2, VCX3B, VCX3A, PLAC1, MID1, GCM1, ADAM2, GMPR, ERVFRD-1, ARHGEF16, ERV3-1, PEG10, ASCL2, ESX1, PSMD14, TXNL4B, CD86, CCL19, LYVE1, ESRRA, PTN, HAND2, CCL20,
ANGPT1, HCK, CD80, EDNRB, NRG1, FSCN2, SERPINE1, CALR, CD209, CD40, CD83, CCL5, PGK1, TLR4, HSD3B1, GHRH, LYN, CP
